ZNF157 (zinc finger protein 157)
Homo sapiens, ChEA3 tissue library, lung

Content: genes co-expressed with the factor in samples of this tissue

Co-expressed genes (300):
AC008759.1, B3GALT1, RP11-760D2.13, RP11-307O1.1, SLC12A3, AL596220.1, CTD-2542C24.2, RP11-177B4.1, CDH12, RP11-339B9.1, RP11-289I10.2, RPL21P122, AC010287.1, CTD-2547L16.3, TMPRSS7, AC004824.1, AC004824.2, FAM178B, AL353662.1, NDE1P2, RP11-551L14.4, RPL9P7, MTND4P30, BNIP3P28, RP13-580B18.1,
CDH18, CFAP107, PLEKHD1, AC009967.3, RPL9P18, RSBN1L, LRMDA, DGKE, KCNA7, BCAS2, RP11-754I20.3, FRMD1, STARD6, ZNF716, XXBAC-BCX105G6.12, EIF3EP2, GCM2, PNLIPRP1, AC136289.1, EIF4A3P1, NECTIN4-AS1, TRGVB, RP11-427G18.1, RP11-23A22.1, CNN2P11,
ATG3P1, RP11-359P18.7, OR8D1, ZNF736P11Y, CYCSP4, PHKBP1, AL133244.1, RPS24P18, PYDC1, OR8G3, BCRP8, TXNP2, RCN1P1, SLCO6A1, OR51V1, KCNN2, EIF5AP4, ZNF345, RPS7P3, RP11-690G19.4, CH17-39B16.2, MTRNR2L2, ZNF366, RP4-655L22.4, RP11-22C11.1,
RP11-108N13.1, RP11-154D3.1, NLRP12, MAP1LC3C, AL365202.1, OR6Q1, AC074019.2, MTCO2P22, CIROZ, RPL12P6, RP11-1016B18.1, RP11-651P23.2, AC023491.2, CTB-33G10.1, NOP56P1, MRLN, RP11-164N20.2, RP11-1042B17.1, C20orf144, RP11-60C6.6, HNRNPA1P8, WNT10A, CTD-2282P23.1, WNT9B, TPRXL,
CCL28, ART3, RP3-499B10.3, RPS3AP49, RP5-1174J21.1, H3-4, PLA2G2D, AC013474.4, MTCO3P39, TMEM105, ETF1P2, CRACR2A, IL17B, RPL23AP41, SLC24A2, TERB1, POTEM, NOTO, AC090154.1, CCDC62, PRR19, ZNF707, GALNTL5, SPDYE1, UNC93B5,
LPAL2, GSTO3P, OR1AB1P, AC073465.3, SIGLEC8, OTC, RP11-386I23.1, MYCBPAP, RIGI, RP11-775L16.1, FRG2KP, RPL21P134, RP11-231P20.2, MPHOSPH9, DIRAS2, FYRD1, CYP1A2, C20orf204, SPDYE18, CLUL1, THPO, SMPD3, NR1I3, RP11-738O11.13, CICP24,
RP11-474L23.3, YWHAEP7, OR2AG2, KRT18P59, OSER1, ZNF674, CRK, C1orf167, AL353898.1, MGAT4EP, AC007325.1, AC131263.1, NDST3, ATP1A4, CTD-2290C23.1, COX7A2P2, RP11-298A10.1, PDZD7, PYGM, OPRD1, RP11-567M21.3, RP11-466F5.6, ADAM5, HSP90AA2P, C2orf81,
AQP6, TMEM108, PPIAP32, PIWIL3, SLC17A7, ELMOD3, RP11-141C7.5, GUSBP3, RP11-382D8.5, CCNB3P1, MTND1P10, MYOM3, AL354828.2, C2CD2, RPS27AP1, ZBTB3, FAM106A, SUPT20HL1, DNAJC5B, CPB1, RP11-12M9.3, ZNF234, PNPLA5, HSPE1P2, SLC22A24,
DGKB, LRRC34, CTD-3006G17.2, POU2F1, YWHAQP5, CTD-2521M24.13, RP11-365F18.3, PRR5, CLLU1, MT2P1, FFAR1, CATSPERB, SPDYE15, ZNF736P1Y, ZNF496, CH17-60O17.11, IGHVII-44-2D, POM121L7P, RP11-73B8.1, ARHGAP42P5, CTD-2623N2.3, DEFB133, RP11-585K6.2, AC080002.1, RP11-97F8.1,
FADS6, SMCO1, RPS3P1, PCDHA9, KCNJ14, ADAM1B, AL645728.1, RP11-231P20.6, RP11-534L20.4, AC027612.1, TRIM7, RP11-113K21.1, AC007387.2, STPG1, MS4A5, ZNF76, KRT42P, RP11-114G11.3, TRMT112P1, CCNT1, DEUP1, ARHGDIG, RPL23AP17, BEAN1, MED11,
RP5-882O7.1, SLC51A, BCL2L2-PABPN1, RPS8P6, RPL29P12, PMP2, DZANK1, XRCC6P1, LURAP1, RMC1, AC066692.3, TPH2, MTFP1, CTD-2267D19.4, CTC-575D19.1, CTD-3214H19.4, CTD-3092A11.1, HECW1, PTCHD3P2, AC016708.2, FBXO43, CH17-333M13.1, SLC10A1, MCRIP2P1, RPL23AP15,
C1QTNF2, AC009120.8, USP9YP3, ANKRD45, RPL23AP87, RP11-485M7.1, SLC19A4P, SRARP, ZNF843, BRD7P2, RPL23AP61, AC004967.7, RP11-597D13.7, RPL7AP11, REST, GUSBP5, ABHD1, TUBB8P6, OTUD6A, CTD-2206N4.4, PGAM1P5, CHST6, CTB-167G5.6, AC110926.4, ASMT
